Organism: Mus musculus
Source: miEAA, miRTarBase mature

microRNAs (4):
- mmu-miR-674-5p
- mmu-miR-3473d
- mmu-miR-1894-5p
- mmu-miR-505-5p

microRNA set: Tyk2
